# brain (part 3 of 9)

Organism: Danio rerio
Source: Alliance of Genome Resources curated wild-type expression
Aspect: zebrafish anatomy
Further genes annotated only to more specific terms: 2535

Cavitated compound organ which is comprised of gray and white matter and surrounds the cerebral ventricular system.

Genes expressed here, continued:
- ddx39ab: (Larval:Protruding-mouth, RNA in situ) PMID:29636379; (Pharyngula:Prim-25, RNA in situ) PMID:29636379; 2 more
- ddx3xa: (Larval:Protruding-mouth, RNA in situ) PMID:41393511; (Hatching:Long-pec, RNA in situ) PMID:41393511; 2 more
- ddx41: (Adult, RT-PCR) PMID:29942316
- def6a: (Pharyngula:Prim-5, RNA in situ) PMID:22039507
- degs1: (Adult, RT-PCR) PMID:40305757
- dennd5b (DENN domain containing 5B): (Hatching:Long-pec, RNA in situ) PMID:40996562; (Larval:Protruding-mouth, RNA in situ) PMID:40996562; 1 more
- dhcr24: (Larval:Day 5, RT-PCR) PMID:37119330
- dhcr7: (Larval:Day 5, RT-PCR) PMID:37119330; (Larval:Days 7-13, RT-PCR) PMID:38626530
- dhfr (dihydrofolate reductase): (Adult, RT-PCR) PMID:18056255; (Juvenile:Days 30-44, RT-PCR) PMID:38324257; 1 more
- dhrs12la: (Adult, western) PMID:31702067; (Adult, RT-PCR) PMID:31702067; 2 more
- dhx15: (Pharyngula:Prim-5, RNA in situ) PMID:31691804; (Larval:Protruding-mouth, RNA in situ) PMID:31691804; 1 more
- dhx8: (Pharyngula:Prim-5, RNA in situ) PMID:22411201; (Segmentation:26+ somites, RNA in situ) PMID:22411201; 6 more
- dicer1 (dicer 1, ribonuclease III): (Hatching:Pec-fin, RT-PCR) PMID:25662174; (Pharyngula:High-pec, RT-PCR) PMID:25662174; 5 more
- dio1: (Adult, RT-PCR) PMID:27580812; (Hatching:Long-pec, RNA in situ) PMID:23161551
- dio2: (Adult, RT-PCR) PMID:27580812
- dio3a: (Pharyngula:Prim-5, RNA in situ) PMID:26802880; (Adult, RT-PCR) PMID:27580812
- dio3b (iodothyronine deiodinase 3b): (Larval:Day 5, RNA in situ) PMID:25004091; (Hatching:Long-pec, RNA in situ) PMID:25004091; 1 more
- diras1a: (Larval:Protruding-mouth, RNA in situ) PMID:26635085; (Pharyngula:Prim-5, RNA in situ) PMID:26635085
- diras1b: (Pharyngula:Prim-5, RNA in situ) PMID:26635085
- dis3l2: (Pharyngula:Prim-5, RNA in situ) PMID:40500755
- disc1: (Hatching:Long-pec, RNA in situ) PMID:18996920; (Pharyngula:Prim-5, RNA in situ) PMID:18996920
- dkk1b: (Larval:Protruding-mouth, RNA in situ) PMID:28837622
- dla: (Hatching:Long-pec, immunohistochemistry) PMID:19924821; (Segmentation:26+ somites, RNA in situ) PMID:23667670; 3 more
- dlb: (Pharyngula:Prim-5, RNA in situ) PMID:9425132
- dlc: (Hatching:Long-pec, RNA in situ); (Pharyngula:Prim-5, RNA in situ) PMID:29276941; 1 more
- dld: (Hatching:Long-pec, RNA in situ) PMID:23353550; (Larval:Protruding-mouth, RNA in situ) PMID:23353550; 2 more
- dll4: (Pharyngula:Prim-5, RT-PCR) PMID:31064821
- dlst: (Larval:Protruding-mouth, RNA in situ) PMID:25697682
- dlx1a: (Adult, RNA in situ) PMID:19646228
- dlx2a (distal-less homeobox 2a): (Segmentation:26+ somites, RNA in situ) PMID:22241841; (Pharyngula:Prim-5, RNA in situ) PMID:18978947; 6 more
- dlx5a: (Hatching:Long-pec, RNA in situ) PMID:32533114; (Larval:Protruding-mouth, RNA in situ) PMID:22914741
- dlx6a: (Pharyngula:Prim-5, RNA in situ) PMID:34293450; (Hatching:Long-pec, RNA in situ) PMID:34293450; 2 more
- dmrt1: (Larval:Protruding-mouth, RNA in situ) PMID:32357958
- dmrt2a: (Larval:Protruding-mouth, RNA in situ) PMID:32357958
- dmrt3a: (Hatching:Long-pec, RNA in situ); (Pharyngula:High-pec, RNA in situ)
- dmrta2 (DMRT like family A2): (Adult, RT-PCR) PMID:15474464
- dmtn (dematin actin binding protein): (Pharyngula:Prim-5, RNA in situ); (Larval:Protruding-mouth, RNA in situ); 2 more
- dmxl2 (Dmx like 2): (Adult, RT-PCR) PMID:27580812
- dnaaf1: (Segmentation:20-25 somites, RNA in situ) PMID:18385425
- dnaaf2: (Pharyngula:Prim-15, RNA in situ) PMID:29741156
- dnaaf4: (Pharyngula:Prim-5, RNA in situ) PMID:23650548; (Adult, RT-PCR) PMID:23650548
- dnaaf5: (Larval:Day 4, RNA in situ) PMID:42029186; (Hatching:Long-pec, RNA in situ) PMID:42029186; 1 more
- dnaaf9: (Larval:Day 4, RNA in situ) PMID:42029186; (Hatching:Long-pec, RNA in situ) PMID:42029186; 1 more
- dnaja2a (DnaJ heat shock protein family (Hsp40) member A2a): (Hatching:Long-pec, RNA in situ)
- dnase2b: (Adult, RT-PCR) PMID:25127661
- dnd1: (Adult, RT-PCR) PMID:24307300
- dner: (Hatching:Long-pec, RNA in situ) PMID:23328254
- dnhd1: (Pharyngula:Prim-5, RNA in situ) PMID:36459505
- dnm1a: (Adult, RT-PCR) PMID:37031448; (Adult, RNA-seq) PMID:34083748
- dnm1b: (Adult, RNA-seq) PMID:34083748
- dnm1l: (Adult, RT-PCR) PMID:22507199
- dnm2a: (Larval:Day 4, RNA in situ) PMID:23410488; (Adult, RT-PCR) PMID:23418470; 1 more
- dnm2b: (Adult, RT-PCR) PMID:23418470
- dnm3a: (Pharyngula:Prim-5, RNA in situ) PMID:24643020; (Adult, RT-PCR) PMID:23418470; 2 more
- dnmbp: (Pharyngula:Prim-5, RNA in situ) PMID:26895965
- dnmt1: (Segmentation:10-13 somites, RNA in situ) PMID:9986732; (Hatching:Long-pec, RNA in situ) PMID:32848183
- dnmt3aa: (Adult, RT-PCR) PMID:22450363; (Adult, RT-PCR) PMID:32344037; 4 more
- dnmt3ab: (Hatching:Long-pec, RNA in situ) PMID:24509247; (Larval:Protruding-mouth, RNA in situ) PMID:24509247; 3 more
- dnmt3ba: (Pharyngula:Prim-5, RNA in situ) PMID:15937923; (Adult, RT-PCR) PMID:22450363
- dnmt3bb.1: (Adult, RT-PCR) PMID:22450363; (Hatching:Long-pec, RNA in situ); 1 more
- dnmt3bb.2: (Larval:Protruding-mouth, RNA in situ) PMID:19946145; (Hatching:Long-pec, RNA in situ) PMID:19946145; 2 more
- dnmt3bb.3: (Adult, RT-PCR) PMID:16236173; (Adult, RT-PCR) PMID:22450363
- doc2a (double C2 domain alpha): (Pharyngula:Prim-5, RNA in situ) PMID:22566537; (Larval:Day 5, RT-PCR) PMID:40597089; 1 more
- doc2b: (Adult, RT-PCR) PMID:40597089; (Larval:Day 5, RT-PCR) PMID:40597089
- dpf1: (Pharyngula:High-pec, RNA in situ); (Hatching:Long-pec, RNA in situ); 2 more
- dpf2: (Pharyngula:Prim-25, RNA in situ) PMID:18765789
- dpf3: (Larval:Protruding-mouth, RNA in situ) PMID:18765789; (Pharyngula:Prim-25, RNA in situ) PMID:18765789
- dpt (dermatopontin): (Adult, RT-PCR) PMID:23266816
- drc1: (Pharyngula:High-pec, RNA in situ); (Hatching:Long-pec, RNA in situ)
- drc9: (Pharyngula:Prim-25, RNA in situ) PMID:24787902; (Pharyngula:Prim-5, RNA in situ) PMID:24787902; 1 more
- drd1a: (Adult, RT-PCR) PMID:42418038; (Adult, RT-PCR) PMID:31195038
- drd1b: (Adult, RT-PCR) PMID:42418038; (Adult, RT-PCR) PMID:31195038
- drd2a (dopamine receptor D2a): (Larval:Day 5, RNA in situ) PMID:15188433; (Adult, RT-PCR) PMID:39388214; 4 more
- drd2b (dopamine receptor D2b): (Hatching:Long-pec, RNA in situ) PMID:15188433; (Pharyngula:Prim-25, RNA in situ) PMID:15188433; 4 more
- drd2l: (Adult, RT-PCR) PMID:31195038
- drd3: (Pharyngula:Prim-5, RNA in situ) PMID:15188433; (Larval:Day 5, RNA in situ) PMID:15188433; 2 more
- drd4a: (Larval:Day 5, RNA in situ) PMID:16764679; (Hatching:Long-pec, RNA in situ) PMID:16764679
- drd4b: (Hatching:Long-pec, RNA in situ) PMID:16764679; (Adult, RT-PCR) PMID:42418038
- drd5a: (Adult, RT-PCR) PMID:42418038
- dre-let-7h: (Adult, RNA in situ) PMID:17711588; (Adult, RNA-seq) PMID:35020925
- dre-let-7i (microRNA let-7i): (Adult, RNA-seq) PMID:35020925
- dre-mir-107: (Hatching:Long-pec, RT-PCR) PMID:25662174; (Hatching:Pec-fin, RT-PCR) PMID:25662174; 5 more
- dre-mir-129-2: (Hatching:Long-pec, RNA in situ) PMID:22684256
- dre-mir-130a-1: (Adult, RNA-seq) PMID:35020925
- dre-mir-135a: (Adult, RNA-seq) PMID:35020925
- dre-mir-139: (Adult, RNA-seq) PMID:35020925
- dre-mir-143-1: (Adult, RNA-seq) PMID:35020925
- dre-mir-146b-1: (Adult, RNA-seq) PMID:35020925
- dre-mir-152: (Adult, RNA-seq) PMID:35020925
- dre-mir-153a: (Adult, RNA-seq) PMID:35020925
- dre-mir-15b: (Adult, RNA-seq) PMID:35020925
- dre-mir-182: (Adult, RNA-seq) PMID:35020925
- dre-mir-183: (Adult, RNA-seq) PMID:35020925
- dre-mir-190a: (Adult, RNA-seq) PMID:35020925
- dre-mir-205 (microRNA 205): (Adult, RNA-seq) PMID:35020925
- dre-mir-20a: (Segmentation:20-25 somites, RNA in situ) PMID:25833418
- dre-mir-214aos: (Adult, RNA-seq) PMID:35020925
- dre-mir-216a: (Adult, RNA-seq) PMID:35020925
- dre-mir-216b: (Adult, RNA-seq) PMID:35020925
- dre-mir-222: (Adult, RNA-seq) PMID:35020925
- dre-mir-26b: (Adult, RNA-seq) PMID:35020925; (Adult, RT-PCR) PMID:22215807
- dre-mir-27e: (Adult, RNA-seq) PMID:35020925
- dre-mir-301a-1: (Adult, RNA-seq) PMID:35020925
- dre-mir-30b: (Adult, RNA-seq) PMID:35020925
- dre-mir-30c: (Hatching:Long-pec, RNA in situ) PMID:27471470
- dre-mir-31 (microRNA 31): (Adult, RNA-seq) PMID:35020925
- dre-mir-429: (Adult, RNA-seq) PMID:35020925
- dre-mir-451a: (Adult, RNA-seq) PMID:35020925
- dre-mir-462: (Segmentation:20-25 somites, RNA in situ) PMID:26265472; (Segmentation:14-19 somites, RNA in situ) PMID:26265472; 2 more
- dre-mir-551: (Adult, RNA-seq) PMID:35020925
- dre-mir-723: (Adult, RNA-seq) PMID:35020925
- dre-mir-731: (Adult, RNA-seq) PMID:35020925; (Segmentation:14-19 somites, RNA in situ) PMID:26265472
- dre-mir-7547os: (Adult, RNA-seq) PMID:35020925
- dre-mir-7ba: (Adult, RNA-seq) PMID:35020925
- dre-mir-9-1: (Hatching:Long-pec, RNA in situ) PMID:26673698
- dre-mir-96: (Larval:Day 5, RNA in situ) PMID:27450238; (Adult, RNA-seq) PMID:35020925
- dre-mir-99-1: (Adult, RNA-seq) PMID:35020925
- dre-mir-99-2 (microRNA 99-2): (Adult, RNA-seq) PMID:35020925
- drp2: (Pharyngula:Prim-5, RNA in situ) PMID:18042440
- dsc2l: (Hatching:Long-pec, RNA in situ) PMID:17186466
- dscama: (Larval:Day 5, RNA in situ) PMID:15708557
- dscaml1: (Larval:Day 5, RNA in situ) PMID:31685652; (Larval:Protruding-mouth, RNA in situ) PMID:31685652
- dtna: (Segmentation:20-25 somites, RNA in situ) PMID:18042440; (Pharyngula:Prim-5, RNA in situ) PMID:18042440
- duox: (Larval:Day 4, RNA in situ) PMID:21737742; (Hatching:Long-pec, RNA in situ) PMID:20709024
- duoxa: (Larval:Day 4, RNA in situ) PMID:21737742
- dusp1: (Pharyngula:Prim-5, RNA in situ); (Hatching:Long-pec, RNA in situ); 1 more
- dusp14: (Pharyngula:Prim-25, RNA in situ); (Hatching:Long-pec, RNA in situ); 2 more
- dusp26: (Hatching:Long-pec, RNA in situ) PMID:28701747
- dysf: (Adult, RT-PCR) PMID:21893049
- e2f1: (Adult, RT-PCR) PMID:33279959
- e2f3: (Adult, RT-PCR) PMID:33279959
- e2f5: (Adult, RT-PCR) PMID:19578977
- e2f7: (Hatching:Long-pec, RNA in situ) PMID:22903062
- e2f8: (Hatching:Long-pec, RNA in situ) PMID:22903062
- eaf1: (Pharyngula:Prim-5, RNA in situ) PMID:19380582
- eaf2: (Pharyngula:Prim-5, RNA in situ) PMID:19380582
- echdc2: (Pharyngula:Prim-5, RNA in situ)
- eed: (Adult, RT-PCR) PMID:34831364; (Larval:Day 5, RNA in situ) PMID:34831364
- eef1a1a: (Adult, RT-PCR) PMID:31950975
- eef1a1b: (Adult, RT-PCR) PMID:31950975
- eef1a1l1: (Hatching:Long-pec, RNA in situ); (Adult, RT-PCR) PMID:31950975; 2 more
- eef1a2: (Adult, RT-PCR) PMID:31950975; (Adult, western) PMID:31950975; 1 more
- eef2b: (Segmentation:14-19 somites, RNA in situ) PMID:16525935; (Segmentation:14-19 somites, RNA in situ) PMID:18300156; 2 more
- efemp1: (Hatching:Long-pec, RNA in situ) PMID:38200805
- efna5b: (Adult, RT-PCR) PMID:17937501
- efnb3b: (Pharyngula:High-pec, RNA in situ); (Larval:Days 7-13, RT-PCR) PMID:29861134; 1 more
- eftud2: (Pharyngula:Prim-5, RNA in situ) PMID:27899647; (Pharyngula:Prim-25, RNA in situ) PMID:27899647; 1 more
- egf: (Adult, RT-PCR) PMID:23636770; (Adult, RT-PCR) PMID:15115721; 1 more
- egfra: (Adult, northern) PMID:15115721; (Adult, RT-PCR) PMID:31301284; 3 more
- egln1a: (Adult, RT-PCR) PMID:38492922
- egln1b (egl-9 family hypoxia inducible factor 1b): (Adult, RT-PCR) PMID:38492922
- egln3: (Adult, RT-PCR) PMID:42103230
- egr1: (Adult, RT-PCR) PMID:34236575; (Hatching:Long-pec, RNA in situ) PMID:23209659
- egr2b: (Hatching:Pec-fin, RNA in situ) PMID:19745155; (Segmentation:14-19 somites, RNA in situ); 2 more
- egr4: (Pharyngula:Prim-5, RNA in situ) PMID:36459505
- ehd1a: (Adult, RT-PCR) PMID:35149593
- ehd1b (EH domain containing 1b): (Adult, RT-PCR) PMID:35149593
- ehd3: (Adult, RT-PCR) PMID:35149593
- ehmt2: (Larval:Protruding-mouth, RNA in situ) PMID:19946145; (Pharyngula:Prim-5, RNA in situ) PMID:19946145; 1 more
- eif2ak2: (Adult, RT-PCR) PMID:18312693
- eif2ak3 (eukaryotic translation initiation factor 2 alpha kinase 3): (Adult, RT-PCR) PMID:25814654
- eif2b1: (Pharyngula:Prim-5, RNA in situ) PMID:33300869; (Larval:Protruding-mouth, RNA in situ) PMID:33300869
- eif2b2: (Larval:Protruding-mouth, RNA in situ) PMID:33300869; (Pharyngula:Prim-5, RNA in situ) PMID:33300869
- eif2b3: (Hatching:Long-pec, RNA in situ) PMID:33517449; (Larval:Protruding-mouth, RNA in situ) PMID:33300869; 1 more
- eif2b4: (Pharyngula:Prim-5, RNA in situ) PMID:33300869; (Larval:Protruding-mouth, RNA in situ) PMID:33300869
- eif2b5: (Larval:Protruding-mouth, RNA in situ) PMID:33300869; (Pharyngula:Prim-5, RNA in situ) PMID:33300869
- eif3ha: (Adult, RT-PCR) PMID:20503360; (Pharyngula:Prim-5, RNA in situ) PMID:20503360; 1 more
- eif3hb: (Larval:Protruding-mouth, RNA in situ) PMID:20503360; (Adult, RT-PCR) PMID:20503360
- eif3i: (Pharyngula:Prim-25, RNA in situ); (Larval:Day 5, RNA in situ); 2 more
- eif4a1a: (Segmentation:14-19 somites, RNA in situ)
- eif4a2: (Segmentation:20-25 somites, RNA in situ); (Pharyngula:Prim-25, RNA in situ)
- eif4ebp1: (Hatching:Long-pec, RNA in situ) PMID:24143132
- eif4ebp2: (Hatching:Long-pec, RNA in situ) PMID:24143132
- eif4g1b: (Larval:Day 5, RNA in situ); (Pharyngula:Prim-25, RNA in situ); 5 more
- elavl3 (ELAV like RNA binding protein 3): (Pharyngula:Prim-5, immunohistochemistry) PMID:17088561; (Larval:Day 6, RNA in situ) PMID:32096222; 14 more
- elavl4: (Hatching:Long-pec, RNA in situ); (Pharyngula:Prim-25, RNA in situ); 2 more
- elfn2a: (Larval:Day 5, RNA in situ); (Pharyngula:Prim-15, RNA in situ); 3 more
- elmo1: (Hatching:Long-pec, RNA in situ); (Larval:Day 5, RNA in situ); 3 more
- elmo2: (Pharyngula:Prim-5, RNA in situ) PMID:27476657
- elna: (Pharyngula:Prim-5, RNA in situ) PMID:17112714
- elovl2 (ELOVL fatty acid elongase 2): (Hatching:Long-pec, RNA in situ) PMID:20138842; (Adult, RT-PCR) PMID:32880080; 5 more
- elovl4a: (Adult, RT-PCR) PMID:20601113
- elovl4b: (Adult, RT-PCR) PMID:38342437
- elovl5 (ELOVL fatty acid elongase 5): (Larval:Protruding-mouth, RNA in situ) PMID:20138842; (Adult, RT-PCR) PMID:32880080; 6 more
- elovl6: (Segmentation:20-25 somites, RNA in situ) PMID:27297886; (Pharyngula:High-pec, RNA in situ); 1 more
- emc3: (Larval:Day 5, western) PMID:15716502; (Pharyngula:Prim-5, RNA in situ) PMID:15716502; 1 more
- eml2: (Pharyngula:Prim-25, RNA in situ)
- emx1: (Adult, RT-PCR) PMID:19646228; (Adult, RNA in situ) PMID:19646228
- emx2: (Hatching:Long-pec, RNA in situ) PMID:32581684
- enc1: (Pharyngula:Prim-5, RNA in situ) PMID:23843192
- enc3: (Larval:Protruding-mouth, RNA in situ) PMID:23201577; (Hatching:Long-pec, RNA in situ) PMID:23201577
- eng: (Adult, RT-PCR) PMID:31064821
- eno1a: (Adult, mass spec) PMID:24123299
- eno2: (Pharyngula:High-pec, RNA in situ); (Pharyngula:High-pec, RNA in situ) PMID:17897967; 10 more
- enpp2: (Pharyngula:Prim-15, RNA in situ) PMID:21971049; (Adult, RT-PCR) PMID:30629186
- enpp2l: (Adult, RT-PCR) PMID:30629186
- entpd1: (Adult, RT-PCR) PMID:16930798; (Adult, RT-PCR) PMID:25421208; 4 more
- entpd2a.1: (Adult, RT-PCR) PMID:25421208; (Adult, RT-PCR) PMID:17698255; 2 more
- entpd2a.2: (Adult, RT-PCR) PMID:25421208; (Adult, RT-PCR) PMID:19922813; 2 more
- entpd2b: (Adult, RT-PCR) PMID:19922813; (Adult, RT-PCR) PMID:21603935; 1 more
- entpd3: (Adult, RT-PCR) PMID:21603935; (Adult, RT-PCR) PMID:19922813; 2 more
- entpd4: (Adult, RT-PCR) PMID:19922813
- entpd5a: (Adult, RT-PCR) PMID:19922813
- entpd5b: (Adult, RT-PCR) PMID:19922813
- entpd6: (Adult, RT-PCR) PMID:19922813
- entpd8: (Adult, RT-PCR) PMID:19922813
- eomesa: (Adult, western) PMID:22142964
- ep300a: (Segmentation:14-19 somites, RNA in situ) PMID:29409755; (Larval:Day 4, RNA in situ) PMID:29409755; 2 more
- ep300b: (Larval:Day 4, RNA in situ) PMID:29409755; (Pharyngula:Prim-5, RNA in situ) PMID:29409755; 2 more
- epas1a: (Adult, RT-PCR) PMID:24613281
- epas1b: (Pharyngula:Prim-15, RNA in situ) PMID:16997637; (Pharyngula:Prim-5, RNA in situ) PMID:16997637; 3 more
- epb41l5: (Hatching:Pec-fin, immunohistochemistry) PMID:18190700; (Pharyngula:Prim-15, RNA in situ) PMID:17092952; 2 more
- epd: (Adult, RNA in situ) PMID:17022405; (Adult, mass spec) PMID:36285351
- epg5: (Adult, RT-PCR) PMID:30806141
- epoa: (Adult, RT-PCR) PMID:17706649; (Adult, RT-PCR) PMID:17579187; 1 more
- epor: (Adult, RT-PCR) PMID:17579187; (Larval:Day 4, RNA in situ) PMID:17579187; 1 more
- erbb4a: (Hatching:Long-pec, RNA in situ) PMID:30165106
- erbb4b: (Hatching:Long-pec, RNA in situ) PMID:30165106
- ercc2: (Adult, RT-PCR) PMID:22187342
- ern1: (Adult, RT-PCR) PMID:25814654
- esr1: (Adult, RT-PCR) PMID:12021076; (Adult, RT-PCR) PMID:31301284; 4 more
- esr2a: (Adult, RT-PCR) PMID:12021076; (Adult, RT-PCR) PMID:31792362; 3 more
- esr2b: (Adult, RT-PCR) PMID:33790865; (Adult, RT-PCR) PMID:12021076; 1 more
- esrra: (Pharyngula:Prim-25, RNA in situ) PMID:17997606; (Adult, RT-PCR) PMID:30510526
- esrrb: (Larval:Protruding-mouth, RNA in situ)
- etsrp: (Hatching:Long-pec, RNA in situ) PMID:32703943
- etv5a: (Pharyngula:Prim-5, RNA in situ); (Pharyngula:Prim-5, RNA in situ) PMID:24101720; 4 more
- etv5b: (Pharyngula:Prim-15, RNA in situ) PMID:23166517; (Pharyngula:Prim-5, RNA in situ) PMID:23166517
- etv6: (Pharyngula:Prim-5, RNA in situ)
- ewsr1a: (Hatching:Long-pec, RNA in situ) PMID:30165106
- ewsr1b: (Hatching:Long-pec, RNA in situ) PMID:30165106
- exoc6: (Larval:Day 5, RNA in situ)
- exorh: (Adult, expression assay) PMID:26450929
- exosc3: (Pharyngula:Prim-5, RNA in situ) PMID:22544365; (Larval:Protruding-mouth, RNA in situ) PMID:22544365; 1 more
- ext1b: (Hatching:Long-pec, RNA in situ) PMID:15614771
- ext1c: (Hatching:Long-pec, RNA in situ) PMID:15614771
- eya1: (Pharyngula:Prim-25, RNA in situ); (Pharyngula:Prim-5, RNA in situ)
- eya3: (Segmentation:20-25 somites, RNA in situ) PMID:19102749
- eya4: (Adult, RT-PCR) PMID:36553541
- eys (EGF-like photoreceptor maintenance factor): (Adult, RT-PCR) PMID:31120796
- ezh1 (enhancer of zeste 1 polycomb repressive complex 2 subunit): (Hatching:Long-pec, RNA in situ) PMID:29985950; (Hatching:Long-pec, RNA in situ) PMID:30867490
- ezh2: (Larval:Protruding-mouth, RNA in situ) PMID:30677064
- f10: (Larval:Day 5, RNA in situ) PMID:28576875
- fabp10a: (Adult, RT-PCR) PMID:24299108
- fabp10b: (Adult, RT-PCR) PMID:24299108; (Adult, RT-PCR) PMID:19843178
- fabp1b.2: (Adult, RT-PCR) PMID:19953126; (Adult, RT-PCR) PMID:26658423
- fabp2 (fatty acid binding protein 2, intestinal): (Adult, RT-PCR) PMID:26658423
- fabp3: (Adult, RT-PCR) PMID:17480210
- fabp4a: (Adult, RT-PCR) PMID:22520026; (Adult, RT-PCR) PMID:17480210
- fabp4b: (Adult, RT-PCR) PMID:18445037
- fabp7a: (Hatching:Pec-fin, RNA in situ) PMID:21061380; (Larval:Day 4, RNA in situ) PMID:21061380; 11 more
- fabp7b: (Adult, RT-PCR) PMID:24299108
- fad: (Larval:Day 4, RNA in situ) PMID:20138842; (Hatching:Long-pec, RNA in situ) PMID:20138842; 3 more
- fadd: (Pharyngula:Prim-5, RNA in situ) PMID:17656375
- fads2 (fatty acid desaturase 2): (Adult, RT-PCR) PMID:19615462
- fam110b: (Segmentation:26+ somites, RNA in situ); (Pharyngula:Prim-5, RNA in situ); 6 more
- fam168a: (Larval:Day 4, RNA in situ) PMID:32745624
- fam168b: (Larval:Day 4, RNA in situ) PMID:32745624
- fam20b: (Hatching:Long-pec, RNA in situ) PMID:21901110
- fam49al: (Pharyngula:Prim-5, RNA in situ) PMID:27827822; (Pharyngula:Prim-25, RNA in situ) PMID:27827822; 2 more
- fam50a: (Hatching:Long-pec, RNA in situ) PMID:32703943; (Pharyngula:Prim-25, RNA in situ) PMID:32703943; 2 more
- fam76b: (Pharyngula:Prim-5, RNA in situ) PMID:37838209; (Adult, RT-PCR) PMID:37838209; 1 more
- fanca: (Larval:Protruding-mouth, RNA in situ) PMID:19101574; (Pharyngula:Prim-5, RNA in situ) PMID:19101574
- fancb: (Hatching:Long-pec, RNA in situ) PMID:19101574
- fancc: (Hatching:Long-pec, RNA in situ) PMID:19101574; (Larval:Protruding-mouth, RNA in situ) PMID:19101574
- fancd2: (Segmentation:14-19 somites, RNA in situ) PMID:19101574; (Hatching:Long-pec, RNA in situ) PMID:19101574; 1 more
- fancf: (Larval:Protruding-mouth, RNA in situ) PMID:19101574; (Hatching:Long-pec, RNA in situ) PMID:19101574
- fancg: (Hatching:Long-pec, RNA in situ) PMID:19101574
- fancl: (Pharyngula:Prim-5, RNA in situ) PMID:19101574; (Hatching:Long-pec, RNA in situ) PMID:19101574
- fas: (Adult, RT-PCR) PMID:25071022
- faslg (Fas ligand (TNF superfamily, member 6)): (Adult, RT-PCR) PMID:25071022
- fat1a: (Adult, RT-PCR) PMID:15749076
- fbrsl1: (Segmentation:14-19 somites, RNA in situ) PMID:28626003
- fbxo3: (Adult, RT-PCR) PMID:32859728
- fbxo7: (Adult, western) PMID:23133663
- fbxw11a: (Larval:Day 4, RNA in situ) PMID:31402090
- fbxw11b: (Larval:Day 4, RNA in situ) PMID:31402090
- fdft1: (Larval:Day 5, RT-PCR) PMID:37119330
- fdx1: (Adult, RT-PCR) PMID:26650568
- fdx1b: (Adult, RT-PCR) PMID:26650568
- fer: (Pharyngula:Prim-5, RNA in situ) PMID:29168762
- fer1l6: (Adult, RT-PCR) PMID:30516436
- fev: (Adult, RT-PCR) PMID:31474838
- fezf2: (Hatching:Long-pec, RNA in situ) PMID:32581684
- fgf13a: (Hatching:Long-pec, RNA in situ); (Pharyngula:High-pec, RNA in situ)
- fgf2: (Pharyngula:Prim-5, RNA in situ) PMID:20396962
- fgf21: (Adult, RT-PCR) PMID:32332781
- fgf3: (Segmentation:10-13 somites, RNA in situ)
- fgf4: (Adult, RNA in situ) PMID:18666124
- fgf8a: (Hatching:Long-pec, RNA in situ) PMID:26116173; (Hatching:Long-pec, RNA in situ) PMID:29124181; 4 more
- fgfbp1a: (Hatching:Long-pec, RNA in situ) PMID:20396962; (Pharyngula:Prim-5, RNA in situ) PMID:20396962
- fgfbp1b: (Pharyngula:Prim-5, RNA in situ) PMID:29551495
- fgfbp3: (Hatching:Long-pec, RNA in situ) PMID:29551495; (Hatching:Pec-fin, RNA in situ) PMID:29551495; 3 more
- fgfr1a (fibroblast growth factor receptor 1a): (Pharyngula:Prim-5, RNA in situ) PMID:25478689; (Adult, RT-PCR) PMID:32332781
- fgfr1b: (Hatching:Long-pec, RNA in situ); (Pharyngula:High-pec, RNA in situ)
- fgfr2: (Larval:Protruding-mouth, RNA in situ) PMID:19488987; (Larval:Day 5, RNA in situ); 3 more
- fgfr3: (Adult, RT-PCR) PMID:32332781; (Pharyngula:Prim-25, RNA in situ) PMID:23850987; 4 more
- fgfr4: (Larval:Protruding-mouth, RNA in situ) PMID:25478689; (Pharyngula:Prim-5, RNA in situ) PMID:25478689; 4 more
- fgfrl1b: (Adult, RT-PCR) PMID:32332781
- fhl1a: (Segmentation:20-25 somites, RNA in situ); (Segmentation:26+ somites, RNA in situ); 3 more
- fig4a: (Larval:Protruding-mouth, RNA in situ) PMID:30165106; (Hatching:Long-pec, RNA in situ) PMID:30165106; 1 more
- fign: (Pharyngula:High-pec, RNA in situ); (Hatching:Long-pec, RNA in situ) PMID:33069857; 4 more
- fignl1: (Hatching:Long-pec, RNA in situ) PMID:33069857
- fis1: (Adult, RT-PCR) PMID:33670667; (Adult, RT-PCR) PMID:37509008
- fkbp5: (Adult, RNA in situ) PMID:37525888
- flcn: (Hatching:Long-pec, RNA in situ) PMID:27391801
- flna: (Larval:Protruding-mouth, RNA in situ) PMID:35981053; (Larval:Day 5, RNA in situ) PMID:35981053; 3 more
- flot1a: (Pharyngula:Prim-15, RNA in situ) PMID:15690489
- flrt2: (Larval:Protruding-mouth, RNA in situ) PMID:37259881; (Larval:Day 5, RNA in situ)
- flt1: (Pharyngula:Prim-5, RNA in situ) PMID:26483474
- flt3: (Adult, RT-PCR) PMID:24591202; (Pharyngula:Prim-15, RNA in situ) PMID:24591202
- flt4: (Pharyngula:Prim-5, RT-PCR) PMID:31064821
- fmr1: (Adult, western) PMID:23536755; (Adult, western) PMID:19936290
- folr: (Juvenile:Days 30-44, RT-PCR) PMID:38324257
- fosaa: (Adult, RT-PCR) PMID:39931241
- fosab: (Adult, RNA in situ) PMID:25145867; (Larval:Protruding-mouth, RNA in situ) PMID:23458150; 16 more
- fosb: (Larval:Day 5, RT-PCR) PMID:40597089
- fosl1a (FOS like 1, AP-1 transcription factor subunit a): (Hatching:Long-pec, RNA in situ) PMID:36077499
- foxa2: (Larval:Protruding-mouth, RNA in situ) PMID:25098637; (Pharyngula:Prim-15, RNA in situ) PMID:26821229; 14 more
- foxb1b: (Pharyngula:Prim-5, RNA in situ) PMID:38850245
- foxc1a (forkhead box C1a): (Pharyngula:Prim-5, RNA in situ) PMID:35885890
- foxc1b: (Pharyngula:Prim-5, RNA in situ) PMID:35885890
- foxd3: (Segmentation:10-13 somites, RNA in situ) PMID:17471504
- foxe1: (Larval:Day 4, immunohistochemistry) PMID:36994096; (Adult, RT-PCR) PMID:19488987
- foxe3: (Pharyngula:Prim-5, RNA in situ) PMID:16963235; (Adult, RT-PCR) PMID:16963235
- foxg1a: (Hatching:Long-pec, RNA in situ) PMID:18184563; (Adult, RNA in situ) PMID:19646228; 1 more
- foxh1: (Pharyngula:Prim-5, RNA in situ) PMID:23892003; (Hatching:Pec-fin, RNA in situ) PMID:23892003
- foxl1 (forkhead box L1): (Adult, RT-PCR) PMID:16980626; (Pharyngula:Prim-5, RNA in situ) PMID:35885890
- foxm1: (Pharyngula:Prim-5, RNA in situ) PMID:39761737; (Pharyngula:Prim-25, RNA in situ) PMID:39761737
- foxn4: (Larval:Protruding-mouth, RNA in situ) PMID:12351184
- foxo3a: (Segmentation:26+ somites, RNA in situ) PMID:20674670; (Adult, RT-PCR) PMID:34236575; 2 more
- foxo3b: (Adult, RT-PCR) PMID:27777301; (Larval:Protruding-mouth, RNA in situ) PMID:21915332; 1 more
- foxo4: (Pharyngula:Prim-25, RNA in situ) PMID:28154937; (Hatching:Long-pec, RNA in situ) PMID:28154937; 4 more
- foxo6a: (Hatching:Long-pec, RNA in situ) PMID:28154937; (Pharyngula:Prim-25, RNA in situ) PMID:28154937; 3 more
- foxo6b: (Larval:Day 4, RNA in situ) PMID:28154937; (Pharyngula:Prim-5, RNA in situ) PMID:28154937; 3 more
- foxp1a: (Adult, RT-PCR) PMID:34236575
- foxp2: (Larval:Days 7-13, RNA in situ) PMID:16525940
- foxp3a: (Adult, RT-PCR) PMID:33309050
- fpgs: (Juvenile:Days 30-44, RT-PCR) PMID:38324257
- fras1: (Pharyngula:Prim-25, RNA in situ); (Pharyngula:Prim-15, RNA in situ); 2 more
- frzb: (Segmentation:10-13 somites, RNA in situ)
- fscn1a: (Pharyngula:Prim-5, RNA in situ) PMID:25607881
- fscn1b: (Pharyngula:Prim-25, RNA in situ) PMID:27545838
- fshb: (Adult, RT-PCR) PMID:31301284; (Adult, RT-PCR) PMID:26157069; 1 more
- fsta: (Adult, RT-PCR) PMID:18074148; (Hatching:Long-pec, RNA in situ) PMID:23209659; 1 more
- fstb: (Adult, RT-PCR) PMID:18074148
- fstl1a: (Pharyngula:Prim-25, RNA in situ)
- fstl1b: (Larval:Protruding-mouth, RNA in situ); (Hatching:Long-pec, RNA in situ)
- fto: (Adult, western) PMID:39414090; (Adult, RT-PCR) PMID:39414090
- ftr01: (Adult, RT-PCR) PMID:30989427
- ftr36: (Adult, RT-PCR) PMID:30366094
- ftr42: (Adult, RT-PCR) PMID:30989427
- ftr51: (Adult, RT-PCR) PMID:28461211
- ftr58: (Adult, RT-PCR) PMID:30989427
- ftr67: (Adult, RT-PCR) PMID:32334126; (Adult, RT-PCR) PMID:28461211
- ftr82: (Segmentation:14-19 somites, RNA in situ) PMID:28098794; (Pharyngula:Prim-5, RNA in situ) PMID:28098794; 3 more
- ftr83: (Adult, RT-PCR) PMID:28461211
- ftr84 (finTRIM family, member 84): (Adult, RT-PCR) PMID:28461211
- fundc1 (FUN14 domain containing 1): (Adult, RT-PCR) PMID:31827208
- furina: (Adult, RT-PCR) PMID:24178295
- furinb: (Adult, RT-PCR) PMID:24178295
- fus: (Larval:Day 4, RNA in situ) PMID:27898262; (Adult, mass spec) PMID:27898262; 2 more
- fxr1: (Larval:Protruding-mouth, immunohistochemistry) PMID:15326209; (Adult, immunohistochemistry) PMID:15326209; 1 more
- fzd10: (Segmentation:10-13 somites, RNA in situ) PMID:22190638
- fzd7a (frizzled class receptor 7a): (Pharyngula:High-pec, RNA in situ); (Larval:Protruding-mouth, RNA in situ) PMID:19595791; 5 more
- gaa: (Adult, RT-PCR) PMID:28045567
- gab1: (Adult, RT-PCR) PMID:36553541; (Hatching:Long-pec, RNA in situ) PMID:29408807
- gabbr1b: (Larval:Day 5, RNA in situ) PMID:19858493
- gabra1: (Larval:Protruding-mouth, RNA in situ) PMID:31582559; (Adult, western) PMID:36768529; 7 more
- gabra2a (gamma-aminobutyric acid type A receptor subunit alpha2a): (Pharyngula:Prim-25, RNA in situ) PMID:29124181; (Pharyngula:Prim-15, RNA in situ) PMID:29124181; 9 more
- gabra2b: (Larval:Day 4, RNA in situ) PMID:29702678; (Hatching:Long-pec, RNA in situ) PMID:29702678; 1 more
- gabra3: (Adult, RT-PCR) PMID:36768529
- gabra4: (Pharyngula:Prim-5, RNA in situ) PMID:29702678; (Adult, RT-PCR) PMID:36768529
- gabra5: (Adult, RT-PCR) PMID:36768529
- gabra6a: (Adult, RT-PCR) PMID:36768529
- gabra6b: (Adult, RT-PCR) PMID:36768529
- gabrb1: (Adult, RT-PCR) PMID:36768529
- gabrb2a: (Adult, RT-PCR) PMID:36768529
- gabrb3: (Adult, RT-PCR) PMID:36768529; (Adult, RNA-seq) PMID:34083748
- gabrb4: (Adult, RT-PCR) PMID:36768529
- gabrd: (Adult, RT-PCR) PMID:36768529
- gabrg1: (Adult, RT-PCR) PMID:36768529
- gabrg2 (gamma-aminobutyric acid type A receptor subunit gamma2): (Larval:Protruding-mouth, RNA in situ) PMID:31582559; (Adult, RNA-seq) PMID:34083748; 5 more
- gabrg3: (Adult, RT-PCR) PMID:27453477

Identifier: ZFA:0000008
Parent terms: is a anatomical entity; is a cavitated compound organ; part of central nervous system
Child terms with annotated genes: hindbrain (2425); midbrain hindbrain boundary (528); brain vasculature (39); forebrain (3141); midbrain (2522); choroidal fissure (38); forebrain midbrain boundary (24); choroid plexus (13); cephalic flexure (1); supraoptic tract (4); brain nucleus (462); granule cell (41)
